endopeptidase regulator activity
Homo sapiens, Harmonizome dataset GO Molecular Function Annotations 2023

Modulates the activity of a peptidase, any enzyme that hydrolyzes nonterminal peptide bonds in polypeptides. (Gene Ontology, GO_0061135)

Link: http://amigo.geneontology.org/amigo/term/GO:0061135
Set type: molecular function
Association: gene-molecular function associations from curated gene annotations
Measurement: association by literature curation

Genes (43):
- A2M (alpha-2-macroglobulin)
- ABCA2 (ATP binding cassette subfamily A member 2)
- ADRM1 (ADRM1 26S proteasome ubiquitin receptor)
- AHSG (alpha 2-HS glycoprotein)
- APH1A (aph-1A gamma-secretase subunit)
- APH1B (aph-1B gamma-secretase subunit)
- CAST (calpastatin)
- CST3 (cystatin C)
- CST7 (cystatin F)
- CSTB (cystatin B)
- ITIH2 (inter-alpha-trypsin inhibitor heavy chain 2)
- ITIH3 (inter-alpha-trypsin inhibitor heavy chain 3)
- ITIH4 (inter-alpha-trypsin inhibitor heavy chain 4)
- LPA (lipoprotein(a))
- NLRC4 (NLR family CARD domain containing 4)
- OPRPN (opiorphin prepropeptide)
- PCSK1N (proprotein convertase subtilisin/kexin type 1 inhibitor)
- PI3 (peptidase inhibitor 3)
- PROS1 (protein S)
- PSENEN (presenilin enhancer, gamma-secretase subunit)
- PSMD14 (proteasome 26S subunit, non-ATPase 14)
- PSME1 (proteasome activator subunit 1)
- PSME2 (proteasome activator subunit 2)
- PSME3 (proteasome activator subunit 3)
- PSMF1 (proteasome inhibitor subunit 1)
- PZP (PZP alpha-2-macroglobulin like)
- RECK (reversion inducing cysteine rich protein with kazal motifs)
- RENBP (renin binding protein)
- SERPIND1 (serpin family D member 1)
- SERPINF2 (serpin family F member 2)
- SLPI (secretory leukocyte peptidase inhibitor)
- SMR3A (submaxillary gland androgen regulated protein 3A)
- SMR3B (submaxillary gland androgen regulated protein 3B)
- SPINK1 (serine peptidase inhibitor Kazal type 1)
- SPINK2 (serine peptidase inhibitor Kazal type 2)
- SPINT2 (serine peptidase inhibitor, Kunitz type 2)
- SPP2 (secreted phosphoprotein 2)
- TFPI (tissue factor pathway inhibitor)
- THBS1 (thrombospondin 1)
- UCHL5 (ubiquitin C-terminal hydrolase L5)
- USP14 (ubiquitin specific peptidase 14)
- VSIR (V-set immunoregulatory receptor)
- WFDC2 (WAP four-disulfide core domain 2)
